# GTP metabolic process

Organism: Saccharomyces cerevisiae S288C
Source: Gene Ontology annotations
Aspect: biological process
Evidence codes: IEA electronic annotation

The chemical reactions and pathways involving GTP, guanosine triphosphate.

Genes annotated directly (1):
- ADK2 (adenylate kinase ADK2): involved in, IEA

Further genes annotated to more specific terms (4):
YNK1, IMD3, IMD2, IMD4

Identifier: GO:0046039
Synonyms: GTP metabolism
Parent terms: is a nucleoside triphosphate metabolic process; is a purine ribonucleotide metabolic process; is a purine ribonucleoside triphosphate metabolic process
Child terms with annotated genes: GTP biosynthetic process (4)
